regulation of smooth muscle cell differentiation (GO:0051150)
Danio rerio, FishEnrichr library GO Biological Process GeneRIF Predicted zscore

Set type: genes predicted for the term from their co-expression with genes already linked to it

Genes (99):
- actc2 (actin, alpha, cardiac muscle 2)
- actn2b (actinin, alpha 2b)
- akt2 (AKT serine/threonine kinase 2)
- alcama (activated leukocyte cell adhesion molecule a)
- amotl2a (angiomotin like 2a)
- aqp8a.1 (aquaporin 8a, tandem duplicate 1)
- avpr1aa (arginine vasopressin receptor 1Aa)
- bmp10 (bone morphogenetic protein 10)
- cav1 (caveolin 1)
- ccdc80 (coiled-coil domain containing 80)
- cdh2 (cadherin 2, type 1, N-cadherin (neuronal))
- cdh5 (cadherin 5)
- crabp2b (cellular retinoic acid binding protein 2, b)
- dtnba (dystrobrevin, beta a)
- dusp6 (dual specificity phosphatase 6)
- efnb2b (ephrin B2b)
- ephb4a (eph receptor B4a)
- erbb2 (erb-b2 receptor tyrosine kinase 2)
- fbn3 (fibrillin 3)
- fgf3 (fibroblast growth factor 3)
- fgf8a (fibroblast growth factor 8a)
- fgfrl1a (fibroblast growth factor receptor like 1a)
- foxc1a (forkhead box C1a)
- foxc1b (forkhead box C1b)
- frem1a (Fras1 related extracellular matrix 1a)
- fzd7a (frizzled class receptor 7a)
- gas6 (growth arrest specific 6)
- gata4 (GATA binding protein 4)
- gata6 (GATA binding protein 6)
- gli1 (GLI family zinc finger 1)
- heg1 (heart development protein with EGF like domains 1)
- hsp90aa1.1 (heat shock protein 90 alpha family class A member 1, tandem duplicate 1)
- hspb11 (heat shock protein, alpha-crystallin-related, b11)
- hspb7 (heat shock protein family B (small) member 7)
- il6st (interleukin 6 cytokine family signal transduce)
- inhbb (inhibin subunit beta B)
- inppl1a (inositol polyphosphate phosphatase like 1a)
- ism1 (isthmin 1)
- itga5 (integrin subunit alpha 5)
- itgb1a (integrin subunit beta 1a)
- jam3b (junctional adhesion molecule 3b)
- kank3 (KN motif and ankyrin repeat domains 3)
- kcnh6a (potassium voltage-gated channel subfamily H member 6a)
- kdr (kinase insert domain receptor (a type III receptor tyrosine kinase))
- krt8 (keratin 8)
- lamb1a (laminin subunit beta 1a)
- ldb3a (LIM domain binding 3a)
- lrrc39 (leucine rich repeat containing 39)
- ltbp3 (latent transforming growth factor beta binding protein 3)
- mcamb (melanoma cell adhesion molecule b)
- mef2ca (myocyte enhancer factor 2ca)
- meis1b (Meis homeobox 1 b)
- mical2a (microtubule associated monooxygenase, calponin and LIM domain containing 2a)
- mmp15b (matrix metallopeptidase 15b)
- msrb3 (methionine sulfoxide reductase B3)
- mustn1b (musculoskeletal, embryonic nuclear protein 1b)
- myf5 (myogenic factor 5)
- myh10 (myosin, heavy chain 10, non-muscle)
- myo18ab (myosin XVIIIA b)
- myo1cb (myosin Ic, paralog b)
- nkx2-5 (NK2 homeobox 5)
- nkx2.7 (NK2 transcription factor related 7)
- notch1b (notch receptor 1b)
- nppa (natriuretic peptide A)
- nppb (natriuretic peptide B)
- p4ha2 (procollagen-proline, 2-oxoglutarate 4-dioxygenase (proline 4-hydroxylase), alpha polypeptide 2)
- pcdh18b (protocadherin 18b)
- plekha7a (pleckstrin homology domain containing A7a)
- plod1a (procollagen-lysine, 2-oxoglutarate 5-dioxygenase 1a)
- popdc1 (popeye domain cAMP effector 1)
- popdc2 (popeye domain cAMP effector 2)
- ppp2r3a (protein phosphatase 2, regulatory subunit B'', alpha)
- rhoua (ras homolog family member Ua)
- rnf207b (ring finger protein 207b)
- rock2a (rho-associated, coiled-coil containing protein kinase 2a)
- selenon (selenoprotein N)
- slc18a2 (solute carrier family 18 member 2)
- smad1 (SMAD family member 1)
- smad3a (SMAD family member 3a)
- sulf1 (sulfatase 1)
- svep1 (sushi, von Willebrand factor type A, EGF and pentraxin domain containing 1)
- tbx1 (T-box transcription factor 1)
- tbx20 (T-box transcription factor 20)
- tbx5a (T-box transcription factor 5a)
- tgfb2 (transforming growth factor, beta 2)
- tgfb3 (transforming growth factor, beta 3)
- tmem88a (transmembrane protein 88 a)
- tnnt2a (troponin T type 2a (cardiac))
- tpm4a (tropomyosin 4a)
- trim63a (tripartite motif containing 63a)
- trpv4 (transient receptor potential cation channel, subfamily V, member 4)
- unc45b (unc-45 myosin chaperone B)
- vclb (vinculin b)
- vgll4b (vestigial-like family member 4b)
- wnt5b (wingless-type MMTV integration site family, member 5b)
- wwtr1 (WW domain containing transcription regulator 1)
- yap1 (Yes1 associated transcriptional regulator)
- ybx1 (Y box binding protein 1)
- zeb1b (zinc finger E-box binding homeobox 1b)
